Organism: Homo sapiens
Source: Enrichr library ClinVar 2025
Set type: genes associated with a disease
Resource: https://www.ncbi.nlm.nih.gov/clinvar/

Genes (9):
CALCRL, EPHB4, CELSR1, THSD1, VEGFC, GJC2, SLC12A9, MDFIC, PIEZO1

Set: LYMPHATIC MALFORMATION
